# NCIH2023 LUNG

Organism: Homo sapiens
Source: Enrichr library Cancer Cell Line Encyclopedia
Set type: genes highly expressed in a cancer cell line relative to other lines
Resource: https://portals.broadinstitute.org/ccle/home

Genes (91):
- ACADL (acyl-CoA dehydrogenase long chain)
- ADGRG7 (adhesion G protein-coupled receptor G7)
- AGFG1 (ArfGAP with FG repeats 1)
- ANXA10 (annexin A10)
- BFSP1 (beaded filament structural protein 1)
- BRINP3 (BMP/retinoic acid inducible neural specific 3)
- C1S (complement C1s)
- C5 (complement C5)
- C5AR1 (complement C5a receptor 1)
- C5orf58 (chromosome 5 open reading frame 58)
- CARD14 (caspase recruitment domain family member 14)
- CARD18 (caspase recruitment domain family member 18)
- CES1P1 (carboxylesterase 1 pseudogene 1)
- CFAP221 (cilia and flagella associated protein 221)
- CHST13 (carbohydrate sulfotransferase 13)
- COL4A4 (collagen type IV alpha 4 chain)
- COX7B2 (cytochrome c oxidase subunit 7B2)
- CPM (carboxypeptidase M)
- CPS1 (carbamoyl-phosphate synthase 1)
- CPS1-IT1 (CPS1 intronic transcript 1)
- CSF1 (colony stimulating factor 1)
- CXCL5 (C-X-C motif chemokine ligand 5)
- CYP24A1 (cytochrome P450 family 24 subfamily A member 1)
- CYP4F11 (cytochrome P450 family 4 subfamily F member 11)
- DCAF4L2 (DDB1 and CUL4 associated factor 4 like 2)
- DIO3 (iodothyronine deiodinase 3)
- DPPA2 (developmental pluripotency associated 2)
- DSTNP2 (DSTN pseudogene 2)
- FGA (fibrinogen alpha chain)
- FGB (fibrinogen beta chain)
- FGG (fibrinogen gamma chain)
- FGL1 (fibrinogen like 1)
- FILIP1 (filamin A interacting protein 1)
- FMR1NB (FMR1 neighbor)
- GALNT13 (polypeptide N-acetylgalactosaminyltransferase 13)
- GPRIN2 (G protein regulated inducer of neurite outgrowth 2)
- HHIPL2 (HHIP like 2)
- HPD (4-hydroxyphenylpyruvate dioxygenase)
- INSL4 (insulin like 4)
- KCNJ16 (potassium inwardly rectifying channel subfamily J member 16)
- KLB (klotho beta)
- KRT81 (keratin 81)
- KRT86 (keratin 86)
- LAMC3 (laminin subunit gamma 3)
- LGSN (lengsin, lens protein with glutamine synthetase domain)
- LHX8 (LIM homeobox 8)
- LINC00473 (long independently transcribed non-coding RNA 473)
- LITATS1 (lncRNA induced by TGF-beta and antagonizes TGF-beta signaling 1)
- LOC100292680
- LOC647107
- MAGEA10 (MAGE family member A10)
- MEIOB (meiosis specific with OB-fold)
- MFF (mitochondrial fission factor)
- NAA11 (N-alpha-acetyltransferase 11, NatA catalytic subunit)
- NDST4 (N-deacetylase and N-sulfotransferase 4)
- NLRP5 (NLR family pyrin domain containing 5)
- NPFFR2 (neuropeptide FF receptor 2)
- NPR1 (natriuretic peptide receptor 1)
- NPY1R (neuropeptide Y receptor Y1)
- NPY5R (neuropeptide Y receptor Y5)
- NR0B1 (nuclear receptor subfamily 0 group B member 1)
- NR5A2 (nuclear receptor subfamily 5 group A member 2)
- NTS (neurotensin)
- OLFM3 (olfactomedin 3)
- OSGIN2 (oxidative stress induced growth inhibitor family member 2)
- PECR (peroxisomal trans-2-enoyl-CoA reductase)
- PF4 (platelet factor 4)
- PGD (phosphogluconate dehydrogenase)
- PON3 (paraoxonase 3)
- PPP4R3C (protein phosphatase 4 regulatory subunit 3C)
- RASSF9 (Ras association domain family member 9)
- RBP4 (retinol binding protein 4)
- RPL13P5 (ribosomal protein L13 pseudogene 5)
- RSPO3 (R-spondin 3)
- SEC14L4 (SEC14 like lipid binding 4)
- SFTPD (surfactant protein D)
- SLC45A1 (solute carrier family 45 member 1)
- SLC51B (SLC51 subunit beta)
- SLC66A1LP (solute carrier family 66 member 1 like, pseudogene)
- SLCO6A1 (solute carrier organic anion transporter family member 6A1)
- SMIM43 (small integral membrane protein 43)
- SNORC (secondary ossification center associated regulator of chondrocyte maturation)
- SPDYA (speedy/RINGO cell cycle regulator family member A)
- SPX (spexin hormone)
- STGC3
- SVEP1 (sushi, von Willebrand factor type A, EGF and pentraxin domain containing 1)
- SYCE1 (synaptonemal complex central element protein 1)
- THSD7A (thrombospondin type 1 domain containing 7A)
- TM4SF20 (transmembrane 4 L six family member 20)
- TYMP (thymidine phosphorylase)
- VSIG10L (V-set and immunoglobulin domain containing 10 like)
